# metaphase plate congression (GO:0051310)

Organism: Homo sapiens
Source: miEAA, GO Annotations indirect mature

microRNAs (265):
hsa-miR-8055, hsa-miR-5003-5p, hsa-miR-92b-3p, hsa-miR-4472, hsa-miR-17-5p, hsa-miR-6726-3p, hsa-miR-183-3p, hsa-miR-6795-5p, hsa-miR-34a-5p, hsa-miR-6864-3p, hsa-miR-548as-5p, hsa-miR-526b-3p, hsa-miR-205-5p, hsa-miR-24-2-5p, hsa-miR-106a-5p, hsa-miR-1237-5p, hsa-miR-25-5p, hsa-miR-519c-3p, hsa-miR-1343-3p, hsa-miR-548a-5p, hsa-miR-3974, hsa-miR-148a-3p, hsa-miR-4758-5p, hsa-miR-548i, hsa-miR-181a-5p,
hsa-miR-3675-3p, hsa-miR-6887-5p, hsa-miR-152-3p, hsa-miR-4653-3p, hsa-miR-6509-5p, hsa-miR-181b-5p, hsa-miR-877-5p, hsa-miR-605-3p, hsa-miR-4481, hsa-miR-296-3p, hsa-miR-148b-3p, hsa-miR-423-3p, hsa-miR-92a-3p, hsa-miR-1296-3p, hsa-miR-192-5p, hsa-miR-19a-3p, hsa-miR-590-3p, hsa-miR-4741, hsa-miR-1321, hsa-miR-875-3p, hsa-miR-5691, hsa-miR-6822-5p, hsa-miR-5093, hsa-miR-1914-5p, hsa-miR-4796-3p,
hsa-miR-6126, hsa-miR-4775, hsa-miR-4644, hsa-miR-331-5p, hsa-miR-548f-5p, hsa-miR-4282, hsa-miR-5586-3p, hsa-miR-5787, hsa-miR-4428, hsa-miR-3123, hsa-miR-20a-5p, hsa-miR-6890-3p, hsa-miR-27a-3p, hsa-miR-186-3p, hsa-miR-367-3p, hsa-miR-6805-3p, hsa-miR-3620-5p, hsa-miR-20b-5p, hsa-miR-130b-5p, hsa-miR-361-5p, hsa-miR-106b-5p, hsa-miR-4768-3p, hsa-miR-559, hsa-miR-16-5p, hsa-miR-7155-3p,
hsa-miR-548ak, hsa-miR-216a-5p, hsa-miR-4452, hsa-miR-519b-3p, hsa-miR-4330, hsa-miR-193b-3p, hsa-miR-3679-3p, hsa-miR-1303, hsa-miR-548y, hsa-miR-142-5p, hsa-miR-93-5p, hsa-miR-124-3p, hsa-miR-6774-5p, hsa-miR-744-5p, hsa-miR-548ab, hsa-miR-3162-5p, hsa-miR-1251-5p, hsa-miR-335-5p, hsa-miR-6075, hsa-miR-5683, hsa-miR-149-5p, hsa-miR-129-5p, hsa-miR-24-1-5p, hsa-miR-7113-5p, hsa-miR-548x-5p,
hsa-miR-548j-5p, hsa-miR-182-5p, hsa-miR-4429, hsa-miR-762, hsa-miR-101-3p, hsa-let-7a-2-3p, hsa-miR-548au-5p, hsa-miR-505-3p, hsa-miR-554, hsa-miR-6888-5p, hsa-miR-6504-3p, hsa-miR-599, hsa-miR-548d-5p, hsa-miR-375-3p, hsa-miR-142-3p, hsa-miR-5001-5p, hsa-miR-6750-5p, hsa-miR-1226-3p, hsa-miR-3119, hsa-miR-4262, hsa-miR-3910, hsa-miR-4675, hsa-miR-19b-3p, hsa-miR-146a-5p, hsa-miR-3074-3p,
hsa-miR-548w, hsa-miR-328-5p, hsa-miR-9500, hsa-miR-4507, hsa-miR-548h-5p, hsa-miR-4276, hsa-miR-6770-3p, hsa-miR-524-5p, hsa-miR-545-5p, hsa-miR-548k, hsa-miR-1238-5p, hsa-miR-4433a-3p, hsa-miR-3940-5p, hsa-let-7g-3p, hsa-miR-4484, hsa-miR-4254, hsa-miR-583, hsa-miR-6829-5p, hsa-miR-181d-5p, hsa-miR-4438, hsa-miR-6783-3p, hsa-miR-7151-3p, hsa-miR-548g-5p, hsa-miR-4485-5p, hsa-miR-605-5p,
hsa-miR-548ae-5p, hsa-miR-4294, hsa-miR-3672, hsa-miR-607, hsa-miR-219b-3p, hsa-miR-21-5p, hsa-miR-3919, hsa-miR-548bb-5p, hsa-miR-4639-3p, hsa-miR-2276-3p, hsa-miR-4656, hsa-miR-548ay-5p, hsa-miR-181c-5p, hsa-miR-3609, hsa-miR-635, hsa-miR-4536-5p, hsa-miR-548b-5p, hsa-miR-6760-5p, hsa-miR-4284, hsa-miR-373-3p, hsa-miR-148a-5p, hsa-miR-215-5p, hsa-miR-519a-3p, hsa-miR-5584-5p, hsa-miR-4492,
hsa-miR-4756-3p, hsa-miR-3155b, hsa-miR-548ad-5p, hsa-miR-6858-3p, hsa-miR-3155a, hsa-miR-4470, hsa-miR-548ao-5p, hsa-miR-4467, hsa-miR-7109-5p, hsa-miR-3690, hsa-miR-374a-5p, hsa-miR-548ah-5p, hsa-miR-448, hsa-miR-6885-5p, hsa-miR-32-5p, hsa-miR-4697-5p, hsa-miR-1304-3p, hsa-miR-10a-5p, hsa-miR-548ap-5p, hsa-miR-4498, hsa-miR-93-3p, hsa-miR-8054, hsa-miR-548u, hsa-miR-3136-3p, hsa-miR-4668-5p,
hsa-miR-25-3p, hsa-miR-4745-5p, hsa-miR-6839-3p, hsa-miR-548o-5p, hsa-miR-6781-3p, hsa-miR-4505, hsa-miR-7161-5p, hsa-miR-5681b, hsa-miR-1587, hsa-miR-548am-5p, hsa-miR-363-3p, hsa-miR-494-3p, hsa-miR-378g, hsa-miR-299-3p, hsa-miR-4447, hsa-miR-145-3p, hsa-miR-6741-3p, hsa-miR-3920, hsa-miR-122-5p, hsa-miR-4657, hsa-miR-8077, hsa-miR-548ar-5p, hsa-miR-548c-5p, hsa-miR-520d-5p, hsa-miR-4756-5p,
hsa-miR-3671, hsa-miR-3121-3p, hsa-miR-4645-3p, hsa-miR-548aq-5p, hsa-miR-548l, hsa-miR-517-5p, hsa-miR-7152-5p, hsa-miR-548ax, hsa-miR-3074-5p, hsa-miR-484, hsa-miR-544a, hsa-miR-29a-5p, hsa-miR-1-3p, hsa-miR-155-5p, hsa-miR-548av-5p, hsa-miR-6847-3p, hsa-miR-2682-3p, hsa-miR-4524a-3p, hsa-miR-3937, hsa-miR-3622b-5p, hsa-miR-4735-5p, hsa-miR-6794-3p, hsa-miR-26b-5p, hsa-miR-4491, hsa-miR-3154,
hsa-miR-4488, hsa-miR-548aj-5p, hsa-miR-185-5p, hsa-miR-135a-3p, hsa-miR-519d-3p, hsa-miR-4760-3p, hsa-miR-339-5p, hsa-miR-1292-3p, hsa-miR-4306, hsa-miR-219a-2-3p, hsa-miR-5692a, hsa-miR-4493, hsa-miR-3148, hsa-miR-23a-3p, hsa-miR-4739
